# C1orf159

Organism: Homo sapiens
Source: miEAA, NPInter mature

microRNAs (18):
- hsa-miR-127-5p
- hsa-miR-129-2-3p
- hsa-miR-129-5p
- hsa-miR-15b-5p
- hsa-miR-16-1-3p
- hsa-miR-195-3p
- hsa-miR-296-3p
- hsa-miR-3184-3p
- hsa-miR-326
- hsa-miR-330-3p
- hsa-miR-339-5p
- hsa-miR-423-5p
- hsa-miR-424-5p
- hsa-miR-497-3p
- hsa-miR-503-3p
- hsa-miR-6884-5p
- hsa-miR-708-3p
- hsa-miR-760
